Organism: Homo sapiens
Source: Enrichr library Jensen COMPARTMENTS
Set type: proteins located in a subcellular compartment
Resource: http://compartments.jensenlab.org/

Genes (10):
- ACTR2 (actin related protein 2)
- ACTR3 (actin related protein 3)
- ACTR3B (actin related protein 3B)
- ACTR3C (actin related protein 3C)
- ARPC1A (actin related protein 2/3 complex subunit 1A)
- ARPC1B (actin related protein 2/3 complex subunit 1B)
- ARPC2 (actin related protein 2/3 complex subunit 2)
- ARPC3 (actin related protein 2/3 complex subunit 3)
- ARPC4 (actin related protein 2/3 complex subunit 4)
- ARPC5 (actin related protein 2/3 complex subunit 5)

Gene set: Arp2/3 protein complex
